GO term: mitotic spindle assembly checkpoint signaling
Species: Sus scrofa
Database: Gene Ontology annotations
Description: A mitotic cell cycle checkpoint that delays mitotic sister chromatid separation and consequently the mitotic metaphase/anaphase transition until the spindle is correctly assembled and chromosomes are attached to the spindle. Spindle assembly checkpoint signaling begins with the activated Mph family kinase, and results in the inhibition of the Anaphase Promoting Complex and its activator Sleepy/Cdc20 by the mitotic checkpoint complex (MCC).
Identifier: GO:0007094
Synonyms: mitotic cell cycle spindle assembly checkpoint; mitotic checkpoint; mitotic spindle assembly checkpoint; mitotic spindle assembly checkpoint signalling; signal transduction involved in mitotic cell cycle spindle assembly checkpoint; signal transduction involved in mitotic spindle assembly checkpoint
Parent terms: is a negative regulation of mitotic metaphase/anaphase transition; is a spindle assembly checkpoint signaling; is a mitotic spindle checkpoint signaling
Aspect: biological process
Evidence codes: IBA biological aspect of ancestor; IEA electronic annotation; ISS sequence or structural similarity

Genes annotated directly (5):
- ATM (ATM serine/threonine kinase): involved in, IEA; ISS
- BIRC5 (baculoviral IAP repeat containing 5): involved in, ISS
- BUB3 (BUB3 mitotic checkpoint protein): involved in, IBA
- TRIP13 (thyroid hormone receptor interactor 13): involved in, IEA; ISS
- ZNF207 (zinc finger protein 207): involved in, IBA

Genes annotated directly: involved in, IBA; IEA (4):
- ZWILCH (zwilch kinetochore protein)
- MAD2L1 (mitotic arrest deficient 2 like 1)
- ZW10 (zw10 kinetochore protein)
- ZWINT (ZW10 interacting kinetochore protein)

Genes annotated directly: involved in, IEA; IBA (5):
- BUB1B (BUB1 mitotic checkpoint serine/threonine kinase B)
- TEX14 (testis expressed 14, intercellular bridge forming factor)
- BUB1 (BUB1 mitotic checkpoint serine/threonine kinase)
- PRODH2 (proline dehydrogenase 2)
- MAD1L1 (mitotic arrest deficient 1 like 1)

Genes annotated directly: involved in, IEA (5):
HASPIN, IK, KLHL22, PLK1, SPDL1
